# calcification of cartilage

Organism: Homo sapiens
Source: Harmonizome dataset HPO Gene-Disease Associations
Set type: phenotype
Association: gene-phenotype associations by mapping disease genes to disease phenotypes
Measurement: association by data aggregation

Genes (8):
ANKH, DDR2, SLC26A2, ABCD3, MGP, HGD, ZBTB20, PEX5

Link: http://compbio.charite.de/hpoweb/showterm?id=HP:0100593
